Organism: Homo sapiens
Source: ChEA3 tissue library, breast
Content: genes co-expressed with the factor in samples of this tissue

Co-expressed genes (300):
CTD-2522E6.4, RPS20P21, ANP32BP2, RPS11P7, RPL29P7, RP11-15J10.9, RP11-467I20.3, AC018463.4, NUP43, RP11-452D12.1, DNAJC19P7, EPCIP, CTD-2410N18.1, RP11-244K5.7, SLIRP-OT1, RPL21P44, IER2, RP11-365O16.5, AC009961.5, TTC7B, VDAC2P2, ANKRD12, RRP8, RP11-49E18.1, RPS11,
NMRAL1, RP11-493G17.4, EIF4A1P3, RPS11P5, ITM2A, CD247, TRAV12-1, KRT10-AS1, AC004824.1, AC004824.2, RP11-165N19.2, NDUFA5P1, ZNF969P, FAM184A, RP11-35N6.6, MKNK1, FTH1P25, RP11-739N20.3, DDHD1, MAN1A2, MTCO2P33, SC22CB-1E7.1, RP11-1084J3.1, RP1-145M24.1, TRBV5-1,
RP11-972K6.1, RP11-613C6.4, RP1-164L12.1, CD177P1, SUB1P3, RP11-681L4.2, RP11-368M16.3, RP11-39E3.4, TRAV16, RP11-402J7.2, ATP5PBP1, WDR64, RPL13AP2, TRAV35, RP3-419C19.3, RP11-569G9.7, RP11-697E2.6, EMBP1, RPL7P23, PMCH, TRAV12-2, TRAV12-3, PDSS1P1, SPATA32, SLC16A10,
CTC-412M14.5, CTA-246H3.11, RP11-126D17.1, TRAV38-2DV8, HSD17B2, RP11-344N10.4, DPPA2P4, AC107982.4, OR56B1, ZNF490, NANOGP2, MSL2, ZNF669, RP11-139F4.2, AC002553.4, PAIP1P1, TAF9BP2, MTCO3P12, CTD-2301A4.1, TERF1P5, ZBTB4, BCAS2P2, RPL5P11, PYHIN1, RPS4XP4,
TRAV13-1, FUNDC2P4, RP11-452G18.1, DENND2C, NEK1, MACROD2, LL0XNC01-116E7.1, TRAV23DV6, RPL5P23, TXNP1, ANAPC1P1, CASP1P2, ZC3H7B, ATM, IL21, DRC2, RPL31P52, RPL7AP65, TRBV21-1, CTD-3035D6.1, PDCL3P3, FAM182B, ANKRD26P3, SLC22A2, CTAGE7P,
RP11-167N4.4, OR2W4P, CHRNA6, RALGAPA1P1, YPEL1, STRA6, MTND4P6, GHRHR, RP11-760D2.13, ZC3H6, ST3GAL5, SPECC1L, RHBDL3, AC027612.4, RP4-756H11.4, STAG3L3, RP11-624D20.1, RP11-532L16.1, CTD-2349P21.1, RPL5P13, RP11-12A20.7, ADGRE5, RP11-295P9.2, PLA2G4D, CTD-2666L21.1,
BUB1B-PAK6, AC006195.2, GZMM, GZMK, CTD-2012J19.1, KCNJ14, RP11-271C24.3, SMAD2, IL2, CLDN15, RP11-478C1.8, ZNF331, RP11-451M19.2, SCMH1, TERB2, ZBTB43, RP11-16E23.4, RPS17P5, FRG1DP, RPL21P1, MAJIN, DND1P1, FCF1P7, ANHX, FRMD1,
L3MBTL1, MMD, AC091492.2, AZIN2, HNRNPCP4, OR2S1P, PRLHR, CD1B, KASH5, ABT1P1, RP11-124L9.1, IFNG, CATSPERG, TRBC1, PRKAG3, RP11-235E17.2, CCKAR, MYBBP1A, AC007000.10, SIGLEC20P, RP11-34H11.3, ARID1A, RP11-382J24.2, SYNE3, RP11-168J18.6,
RP11-578F21.1, SCML4, ITGB7, LRRC14, CTD-2192J16.20, SRP72P2, SUMO2P14, MAF, PDX1, HCRTR1, RP11-368M16.5, CDK2AP2P2, H2ACP1, TRAV19, RP5-1025A1.2, RP11-5P18.11, RP11-793H13.10, PIK3R5, N4BP2L2, RGPD1, RP11-332G1.1, RP11-85L21.5, RP1-31B8.1, RP11-261B23.1, RP11-260A9.1,
RPS12P27, FMO8P, RP11-123G9.1, VGLL2, OR9G9, MTCO2P24, KRTAP23-1, ZFYVE9P2, TBC1D3P6, PDCD1, OR1L8, POU5F1P2, RP11-359P18.8, AC092568.1, RP4-657M3.2, RP11-467H10.1, OR2W5, SNX18P27, ASCL5, COX11P1, GABPB2, DNAJC19P2, GEMIN2P1, IPPKP1, BRD10,
ELFN1, RP11-357G3.1, SPATA3, TRMT112P7, DUX4L12, YES1P1, EEF1DP8, RP11-64C12.9, IGHVII-31-1, OR6C3, CSTP1, GS1-388B5.5, AP000457.2, RFKP1, RP11-286N22.8, CD69, RP11-453D16.1, CEACAMP3, RP11-31H15.2, AP000350.7, DUSP2, NPFF, SLC47A1P1, MTND2P13, SRIP1,
OR13C6P, MTND4P1, OR7G1, GGN, IGHVII-30-1, AHCYP4, RP11-468E2.6, POM121L14P, BCRP4, RP11-673D15.9, PAWRP1, AC006499.3, THAP7, OR1M4P, CDRT15, OR2G2, RP11-367J7.4, RP11-314A15.2, RP11-326L9.2, RFFL, RP11-59K5.1, GPR137C, IQCF5, MARK2P14, CTD-2021A8.2

Transcription factor: ZNF496 (zinc finger protein 496)
